Organism: Mus musculus
Source: Mouse Genome Informatics, Mammalian Phenotype annotations of single-gene genotypes

Genes whose perturbation gives this phenotype (9):
- Kat6b (K(lysine) acetyltransferase 6B): Kat6b<Gt(pKC199)1Pgr>/Kat6b<Gt(pKC199)1Pgr> PMID:10821753
- En2 (engrailed 2): En2<tm2Alj>/En2<tm2Alj> PMID:17537797
- Fgf17 (fibroblast growth factor 17): Fgf17<tm1Dor>/Fgf17<tm1Dor> PMID:10751172
- Pax5 (paired box 5): Pax5<tm1Mbu>/Pax5<tm1Mbu> PMID:8790871
- Fgfr1 (fibroblast growth factor receptor 1): Fgfr1<tm2Jrt>/Fgfr1<tm2Jrt> PMID:12682014; Fgfr1<tm6Jrt>/Fgfr1<tm6Jrt> PMID:12682014
- Otx1 (orthodenticle homeobox 1): Otx1<tm2(otd)Asim>/Otx1<tm2(otd)Asim> PMID:9521907
- En1 (engrailed 1): En1<tm1Alj>/En1<tm1Alj> PMID:7925010; En1<tm4(en)Alj>/En1<tm4(en)Alj> PMID:9778510; En1<tm1Alj>/En1<tm1Alj> PMID:12832534
- Foxb1 (forkhead box B1): Foxb1<tm1Pgr>/Foxb1<tm1Pgr> PMID:9409663; Foxb1<tm1Pgr>/Foxb1<+> PMID:9409663; Foxb1<tm1Lby>/Foxb1<tm1Lby> PMID:11170346
- Mid1 (midline 1): Mid1<tm1Mero>/Y PMID:20181585

Phenotype: decreased inferior colliculus size
decreased size of the paired inferior eminence of the mesencephalic tectum
Identifier: MP:0009038
Synonyms: decreased corpora quadrigeminum posterius size; decreased inferior nasal colliculus size; decreased posterior quadrigeminal body size; decreased size of inferior colliculus; reduced inferior colliculus size; reduced size of inferior colliculus
Parent terms: is a abnormal inferior colliculus morphology
